# protein farnesyltransferase activity

Organism: Rattus norvegicus
Source: Gene Ontology annotations
Aspect: molecular function
Evidence codes: EXP inferred from experiment; IBA biological aspect of ancestor; IDA direct assay; IEA electronic annotation; ISO sequence orthology

Catalysis of the reaction: L-cysteinyl-[protein] + (2E,6E)-farnesyl diphosphate = S-(2E,6E)-farnesyl-L-cysteinyl-[protein] + diphosphate.

Genes annotated directly (2):
- Fnta (farnesyltransferase, CAAX box, subunit alpha): contributes to, IDA PMID:8089111; IBA; ISO | enables, EXP PMID:12657282; IDA PMID:1763049; EXP PMID:18844669; EXP PMID:19219049; 3 more
- Fntb (farnesyltransferase, CAAX box, subunit beta): contributes to, IDA PMID:8089111; IBA; IEA; ISO | enables, EXP PMID:10673434; IDA PMID:1855253; EXP PMID:18844669; EXP PMID:19219049; 4 more

Identifier: GO:0004660
Synonyms: protein-cysteine farnesyltransferase activity
Parent terms: is a protein prenyltransferase activity
